cellular response to glucoside (GO:1904632)
Rattus norvegicus, miEAA, GO Annotations indirect mature

microRNAs (2):
- rno-miR-9a-5p
- rno-miR-146a-5p
